GO term: L-alanine catabolic process
Species: Mus musculus
Database: Gene Ontology annotations
Description: The chemical reactions and pathways resulting in the breakdown of L-alanine.
Identifier: GO:0042853
Synonyms: L-alanine breakdown; L-alanine catabolism; L-alanine degradation
Parent terms: is a amino acid catabolic process; is a proteinogenic amino acid catabolic process
Aspect: biological process
Evidence codes: IBA biological aspect of ancestor; IEA electronic annotation; IGI genetic interaction; ISO sequence orthology

Genes annotated directly (4):
- Gpt (glutamic pyruvic transaminase, soluble): involved in, IGI with Gpt2 PMID:33758419; IEA
- Gpt2 (glutamic pyruvate transaminase (alanine aminotransferase) 2): involved in, IGI with Gpt PMID:33758419; IEA
- Agxt (alanine-glyoxylate aminotransferase): involved in, IEA; ISO
- Agxt2 (alanine-glyoxylate aminotransferase 2): involved in, IBA; IEA; ISO
